# TG(22:2(13Z,16Z)/20:0/22:2(13Z,16Z))

Organism: Homo sapiens
Source: Harmonizome dataset HMDB Metabolites of Enzymes
Set type: metabolite
Association: protein-metabolite associations by manual literature curation
Measurement: association by literature curation

Genes (34):
MGLL, P4HB, DGAT1, CEL, CPT1A, MOGAT3, MOGAT2, DGAT2, LIPF, MOGAT1, SLC27A1, LIPG, CPT1B, APOC3, APOA4, PNLIPRP2, PLB1, APOA5, PNLIP, MTTP, CPT2, LIPC, APOE, APOB, LIPA,
CD36, PNPLA4, CES1, PNLIPRP1, LIPE, PNPLA3, LPL, CETP, APOA1

Link: http://www.hmdb.ca/metabolites/HMDB54381
